normal protein transport along microtubule to cell tip during vegetative growth
Schizosaccharomyces pombe, PomBase single-locus phenotype annotations

A cellular process phenotype observed in the vegetative growth phase of the life cycle in which protein transport along microtubules to the cell tip is normal (i.e. indistinguishable from wild type).

Identifier: FYPO:0005828
Synonyms: normal protein movement along microtubule to cell tip during vegetative growth
Parent terms: is a normal protein transport along microtubule during vegetative growth
Child terms with annotated genes: normal protein transport along microtubule to cell tip cortex during vegetative growth (1)

Genes whose perturbation gives this phenotype (3):
- mod5 (Tea1-anchoring protein Mod5): mod5delta (deletion, microscopy) PMID:12789340
- tea2 (kinesin family plus-end directed microtubule motor Tea2): tea2delta (deletion, microscopy) PMID:15177031
- tea4 (tip elongation aberrant protein Tea4): tea4delta (deletion, microscopy) PMID:15809031

Further genes annotated to more specific terms (1):
cdr1
